Abnormal upper limb epiphysis morphology
Homo sapiens, Human Phenotype Ontology gene annotations

Identifier: HP:0003839
Synonyms: Abnormal shape of end part of upper limb long bones; Abnormality involving the epiphyses of the upper limbs; Abnormality of upper limb epiphysis morphology; Epihyseal plate abnormality of the upper limbs
Parent terms: is a Abnormality of the upper limb; is a Abnormal limb epiphysis morphology
Child terms with annotated genes: Delayed upper limb epiphyseal ossification (1); Fragmented upper limb epiphysis (3); Irregular epiphyses of the upper limbs (1); Abnormal humeral epiphysis morphology (4); Abnormal elbow epiphysis morphology (3); Abnormal radial epiphysis morphology (7); Abnormal ulnar epiphysis morphology (3); Abnormal hand epiphysis morphology (60)

Genes with this phenotype in their diseases (1):
- MATN3 (matrilin 3): Multiple epiphyseal dysplasia type 5 (ORPHA:93311, frequent)

Further genes annotated to more specific terms (66):
- ARSL (arylsulfatase L)
- ATR (ATR checkpoint kinase)
- BGN (biglycan)
- BMPR1B (bone morphogenetic protein receptor type 1B)
- BNIP1 (BCL2 interacting protein 1)
- BPNT2 (3'(2'), 5'-bisphosphate nucleotidase 2)
- COG4 (component of oligomeric golgi complex 4)
- COL2A1 (collagen type II alpha 1 chain)
- COL9A1 (collagen type IX alpha 1 chain)
- COL9A2 (collagen type IX alpha 2 chain)
- COL9A3 (collagen type IX alpha 3 chain)
- COMP (cartilage oligomeric matrix protein)
- CPLX1 (complexin 1)
- CTBP1 (C-terminal binding protein 1)
- DYM (dymeclin)
- EIF2AK3 (eukaryotic translation initiation factor 2 alpha kinase 3)
- ERCC6 (ERCC excision repair 6, chromatin remodeling factor)
- ERCC8 (ERCC excision repair 8, CSA ubiquitin ligase complex subunit)
- ERI1 (exoribonuclease 1)
- EVC (EvC ciliary complex subunit 1)
- EVC2 (EvC ciliary complex subunit 2)
- EXT1 (exostosin glycosyltransferase 1)
- FGFR3 (fibroblast growth factor receptor 3)
- FGFRL1 (fibroblast growth factor receptor like 1)
- FLNA (filamin A)
- FLNB (filamin B)
- GDF5 (growth differentiation factor 5)
- GNPAT (glyceronephosphate O-acyltransferase)
- GPX4 (glutathione peroxidase 4)
- IFIH1 (interferon induced with helicase C domain 1)
- IFT140 (intraflagellar transport 140)
- IFT172 (intraflagellar transport 172)
- IFT52 (intraflagellar transport 52)
- IHH (Indian hedgehog signaling molecule)
- KCNH1 (potassium voltage-gated channel subfamily H member 1)
- KIF15 (kinesin family member 15)
- LETM1 (leucine zipper and EF-hand containing transmembrane protein 1)
- MGP (matrix Gla protein)
- MIA3 (MIA SH3 domain ER export factor 3)
- MIR140 (microRNA 140)
- MRPS28 (mitochondrial ribosomal protein S28)
- NEK1 (NIMA related kinase 1)
- NKX3-2 (NK3 homeobox 2)
- NPR2 (natriuretic peptide receptor 2)
- NPR3 (natriuretic peptide receptor 3)
- NSD2 (nuclear receptor binding SET domain protein 2)
- PCNT (pericentrin)
- PDE4D (phosphodiesterase 4D)
- POR (cytochrome p450 oxidoreductase)
- PRKAR1A (protein kinase cAMP-dependent type I regulatory subunit alpha)
- PSMD12 (proteasome 26S subunit, non-ATPase 12)
- RAB23 (RAB23, member RAS oncogene family)
- RAD21 (RAD21 cohesin complex component)
- RMRP (RNA component of mitochondrial RNA processing endoribonuclease)
- RPS6KA3 (ribosomal protein S6 kinase A3)
- RUNX2 (RUNX family transcription factor 2)
- SALL1 (spalt like transcription factor 1)
- SLC13A1 (solute carrier family 13 member 1)
- SLC26A2 (solute carrier family 26 member 2)
- SRCAP (Snf2 related CREBBP activator protein)
- TONSL (tonsoku like, DNA repair protein)
- TRAPPC2 (trafficking protein particle complex subunit 2)
- TRIP11 (thyroid hormone receptor interactor 11)
- TRPS1 (transcriptional repressor GATA binding 1)
- TRPV4 (transient receptor potential cation channel subfamily V member 4)
- WHCR (Wolf-Hirschhorn syndrome)
